Transcription factor: ZNF703 (zinc finger protein 703)
Species: Homo sapiens
Database: ChEA3 tissue library, colon
Content: genes co-expressed with the factor in samples of this tissue

Co-expressed genes (300):
RABL6 REPIN1 ESRRA RHOT2 CLDN3 KCNQ1 CAMSAP3 PFKL NBL1 CC2D1A FCSK IHH MINK1 AMN HACL2 ALKBH7 ARHGEF10L CAPN15 LLGL2 ABR TRPM4 ENGASE ELF3 D2HGDH INF2
PIGQ PPP1R1B CEBPA GAS6 SACK1E SDF4 STK11 NRARP CRACR2B DUSP8 ACADS JUND RUSF1 NOXA1 PHETA1 STARD10 MGAT4B GTPBP6 MMP15 CDC42EP5 KLF4 RASSF7 REXO1 ADAP1 NHSL3
PLEKHA6 PLXNB1 IMPA2 ZNF219 SLC38A10 PGAP3 CISD3 RAB40C GAK HIGD2A SLC39A5 ZNF768 TMEM259 FAM234A BDH1 ST14 NPDC1 TRAF4 FASTK GPT TPCN1 IER2 SDC1 HSF4 ARHGEF16
DGKQ GSTK1 HOOK2 CHMP4B URAD PPP1R37 SRC WNK4 ARRDC1 NR2F6 DAGLA RAPGEFL1 TST ZMIZ2 SLC66A2 QTRT1 DAB2IP CLDN4 MAPK13 RP11-231C14.4 MIDN ADCY6 CDX1 ERBB2 TLE2
MAMDC4 JUN TMEM129 MAN2C1 AKAP1 NAPRT FOXA3 TMEM63A MPST SLC33A2 BTBD2 CEP170B EPHA10 MIGA2 AC234582.2 EPHB2 MLXIP ZFP36L2 DNPEP KIFC2 RP11-2C24.9 ANKRD9 EFNB1 EMC10 WNK2
ANXA11 EPN1 RFLNA MT-ND1 LTBP4 VPS51 GMDS NR4A1 MAP2K2 HADH THRA ANO9 MT-CO3 TPRN SLC12A7 CDC42EP4 FBXW5 GGT7 MT-CYB PRDX5 PGAP6 ACADVL BICDL2 MPND PIK3C2B
CORO1B SLC25A25 HDHD3 BAG1 PTK6 DGAT1 JUNB TSPAN15 CCHCR1 SEMA4G DNM2 EXOC3L4 SHROOM1 ECHS1 C1orf159 FOS NPIPB3 CAPN1 CH507-9B2.3 SLC67A1 EPHB3 NAXD VPS28 SEPHS2 CAPN5
ESRP2 KMT2B NOP53 ZNF358 METTL25B RAB25 MT-CO2 MARCKSL1 ARHGAP44 SPIRE2 PLEKHJ1 ZDHHC7 MYH14 FBXW4 EPS8L3 ZNF524 MZF1 IRF3 CTBP1 HSD11B2 LGALS3BP COQ8A RALY PKDCC ECI1
TLE1 CNOT12 FOXA1 GBA2 BAIAP2L2 SLC9A1 SPPL2B ATP2C2 MICALL2 MAP3K11 LRP5 GUSB PXMP2 HOXB5 DUS1L LDHD FBXL8 SSBP3 APOBR FBRS SELENOO SMPD3 MAST2 TMEM250 TSC2
CARD10 PLCD3 COX4I1 HOXB9 SNRNP70 EDF1 GNA11 OSBPL7 TRABD2A DUSP1 EGR1 KLK1 CDK11B ECH1 SLC25A1 RHOB CACFD1 ZNF598 CANT1 TPRG1L GRAMD4 CDC42BPG ZNF513 FLOT1 STAP2
CPT1B CLUH PPP1R15A CDHR1 KIF12 MISP FBXL15 HNRNPUL2 ATF3 KIAA2013 USH1C KLC4 AC104534.3 LGALS4 PNKP PROM2 RNPEPL1 SLC6A7 PAK4 DVL3 AKAP17A RNPEP YBX2 SLC22A23 TMEM54
H6PD DTX4 FGFR4 PREP MT-ND3 KLF6 DGCR2 MT-CO1 PLEKHG6 SH2B1 ACAP3 SPATA2 COMTD1 PWWP2B NFATC2IP AUTS2 ABO HNF1A COQ4 CKMT1A TNRC18 TJP3 RPS6KA1 MIB2 SLC44A3
